# ZNF700 (zinc finger protein 700)

Organism: Homo sapiens
Source: ChEA3 tissue library, brain
Content: genes co-expressed with the factor in samples of this tissue

Co-expressed genes (300):
SS18L2P1, RRM1, SNRPGP10, STMN1, RP11-956A19.1, OR5BJ1P, HAT1, RPS26P43, FMO7P, CSNK1A1, BCLAF1, SRGAP2C, SOX4, BNIP3P17, LDHAL6CP, NFIB, RP11-572P18.1, EIF4E, AC133551.1, RP11-234B24.6, MTND2P26, PCMTD2, HBP1, TCF4, SRSF6,
GPR148, PTPRG, BEST3, HSF2, UHRF2, PTPRZ1, ZNF568, RP11-500M8.7, TMEM33, ZNF654, TECRL, HTN1, RP11-153M7.3, SOX6, C6orf62, DDX5, CHD9, CDC42BPA, ADGRE4P, PPP1R12A, NEMP1, ATRX, UBA6, CACUL1, RPSAP6,
FANCL, PARP15, RDH16, MAPK1IP1L, TP53TG3F, TCF12, ARF6, GLCCI1, RBPJ, ANGPTL1, MCTP2, CBX5, KLHL28, SEPTIN11, PHIP, CCND2, GGNBP1, LCLAT1, ALPK1, DCLRE1C, SRSF3, EPPIN, ETNK1, RP5-967N21.7, TPH2,
NUP43, DDX3Y, RP1-76C18.1, ROBO2, NKAIN3, ZNF570, ARHGAP15, MAP3K1, ARID2, SFT2D2, POTEC, NDC80, CDH12P2, NXNL2, CAMK2D, AC004381.8, BZW1, PTPN12, MLH1, CDK1, CPNE3, SDCBP, ZNF285BP, SETBP1, IBTK,
SLC35F1, BAG4, MORC4, IGDCC4, THUMPD1, ANKRD10, CENPIP1, POLR2B, HMGN2, FAM111A, LDHB, ADH4, REV3L, ING3, ZNF286A, AKR1B15, ZEB1, GPBP1, CYSLTR1, ASTN2, CKAP5, RFX3, INO80D, IDH1, DLD,
ATP7A, TOP2A, NUSAP1, EFCAB6, THRAP3, TASOR, TGFBR1, PAPOLA, C18orf54, RBMX, PRPF40A, TEX35, ANKRD20A19P, PATE4, SCART1, PUM2, RPL30P13, FAM171B, BNIP3P18, BNIP3P20, SYNE2, ARL6IP1, SEPTIN7, ZNF658, ZNF644,
CYTIP, CTD-2554C21.2, BARD1, BAZ2B, AL121657.4, ZNF586, CCDC82, NFIA, SORBS2, MMS22L, THOC2, RO60, SAR1B, TRAPPC3L, WDHD1, TMEM41B, CCDC18, RP11-757C15.4, TIA1, TIGD1, TBL1XR1, ZNF292, LRRTM4, GALR1, ACSM2B,
EYS, TRPM7, XRRA1, TLK1, ZNF439, AASDH, ZNF300, UGGT2, SNTG1, WTAP, TSC22D2, APOL4, CTD-2006C1.13, SLC5A1, DDX3X, HTN3, MORF4L1, PTGER4, CALM2, LSM12, ETV5, NUP107, SLFN12L, ITGB8, SKIC3,
RNF217, MARCKS, RP11-113D6.10, PGAP1, POGZ, SF3B1, LRP6, MIER1, REDIC1, AP000866.1, ELMOD2, ADAM10, RARS2, PFN2, REXO1L1P, VDAC3, RNF113B, SSBP2, FBXO11, ZBTB10, ORC4, FNIP1, ZNF680, RP11-749H20.3, RFTN2,
RP11-386I23.1, MED23, RAPGEF6, PRKD3, NEK4P2, CHP1, MPPED2, TRIM75, CTCFL, GADL1, AFG2A, ELOVL2, DYNAP, MRPL42, C3orf70, MTPAP, POU5F2, CRB1, ASB4, LINC02898, KIF27, SAR1A, CFAP69, BRCA2, ZGRF1,
PAICS, PPP1CB, SPDYE16, TMEM182, IQCF3, PAFAH1B2, EPRS1, TMEM35B, POGLUT1, ZNF880, MTCO2P4, KRT8P47, CENPK, SMC2, CWC22, HDAC9, VTA1, RP11-526A4.1, ASCC1, PIAS1, IDO1, SRGAP2B, RANBP17, ECT2, SPDYE2,
PCMTD1, FAM241A, ZNF253, AP002962.1, SPIN3, RP11-98J23.2, AQR, ZNF146, KANSL1L, DNAH6, PSMA2, RIMKLB, ACSM2A, PDS5B, SALL3, DCUN1D4, CCDC77, KIF23, DCTN4, IVNS1ABP, TMEM87A, RSPRY1, ZNF542P, ZNF780A, ZNF471
